Organism: Homo sapiens
Source: Probes & Drugs

Targets (4):
- FBXO3 (F-box protein 3): biochemical pActivity 4.7
- HTT (huntingtin): biochemical pActivity 4.8
- MAPT (microtubule associated protein tau): biochemical pActivity 4.57
- TGR: biochemical pActivity 5.95

Compound: PD228127
